Familial Mixed Cryoglobulinemia
Rattus norvegicus, Rat Genome Database disease ontology annotations

Identifier: DOID:9004792
Synonyms: Meltzer Syndrome
Parent terms: is a cryoglobulinemia; is a genetic disease
Evidence codes: ISO sequence orthology

Genes annotated directly (1):
- Fcgr3a (Fc gamma receptor 3A): treatment, ISO PMID:21538321
